Transcription factor: ELF1 (E74 like ETS transcription factor 1)
Species: Homo sapiens
Database: ChEA3 tissue library, upper GI
Content: genes co-expressed with the factor in samples of this tissue

Co-expressed genes (300):
UBBP1, KIAA0319, NEXMIF, MTND6P19, RP11-759F5.1, PCDHGA8, ZNF682, ANKRD65, RP11-163G10.4, RP11-1109M24.7, RP11-482L11.1, C3P1, SDCBPP2, RP11-328J14.2, AC016577.1, RP11-216N21.2, BRS3, ZNRD2, STOML3, LPAR3, FXYD3, RPL31P52, FKBP6, PSENEN, RAMACL,
ERLN, RP11-697H10.1, RP11-111H13.1, NDUFA5P11, MYO16, NME5, ATPAF2, HAPLN1, CCER2, CLINT1, IRF5P1, DRC3, LDLRAD1, POTEE, H3P12, BTF3P4, TKFC, AGR3, VAMP8, CFAP276, HSBP1L1, TAF7L, NCAN, SYCP2, PHETA2,
LRRN4CL, DNAH12, CCDC170, CTLA4, RPL30P5, LRRC10B, CYCSP52, OR10A5, CTB-47B11.1, GAPDHP68, ELF3, TNNI3, DNAAF1, SMCO1, RSPH10B, MAT1A, RPL12P35, CGREF1, KATNBL1P6, PERP, DPY30, VPS26BP1, ARMC3, AC026348.1, CIMIP1,
LRRIQ1, KIF19, HSPE1P25, MAPK15, RP11-1109M24.13, STK33, PGAP2, CAPS, DNAI1, PDCL3P4, DYNLT3, RNF183, RP11-175P19.2, TMEM174, DYNC2H1, CTD-2514C3.1, ADGB, RP11-481N16.1, RGS22, RP11-21M7.2, CD164L2, TMEM190, TMEM40, NPM1P52, TLR5,
EPCAM, ZBBX, CIB4, BEST4, TAF13, HYDIN, YRDC, DYNC2I1, RP11-81A1.3, GPR55, CCDC17, KCTD8, DLEC1, CORIN, HMGB1P9, ANKRD66, SMIM22, SIGIRR, DTHD1, ZNF859P, SEMA4G, KIF27, CFAP91, RP11-318G8.2, FAM216B,
AADAC, ZNF878, CYP2J2, MSH3, ZNF721, FAM3B, SPATA18, IGF2, LRRC73, TMEM210, PRRC1, SP5, ZNF252P, CFAP47, RPL39P28, BBOF1, EDARADD, RP11-3B12.4, FANCM, RP11-307N16.6, RIOX2, RPSAP9, SLC7A2, ERICH3, PRSS30P,
CLEC12A, VWA3A, ADAM7, DNAH7, OR7E12P, RNF121, SLC75A1, RP11-175B9.2, EFHC1, ASLP1, VEZF1P1, NEK5, AL928654.7, TMEM231, ZNF853, PDRG1, AKAP9, SNTN, RP11-340E6.1, CFAP96, WNT2, CRIP1, RP11-2I17.1, CDHR3, PTRH1,
RPL19P18, CCL15, H2AC19, DNAH10, HEBP1, USP43, NMB, PLAC8, ASXL2, SERAC1, NTAN1P2, SPATA6, GALNT5, MS4A8, PLPP2, NEK11, DNAH3, TTC23L, RP11-801G16.2, RP1, SPAG6, SFRP2, FBXW9, SLC27A2, CFAP210,
POLR3F, CDHR4, SOSTDC1, TMEM125, RP11-229A12.2, AC093838.4, MANEA, DNAH8, ENPP5, C2CD2L, CLN8, DRC4, DRC2, RPS2P48, RPP25L, CIMAP1B, RP11-927P21.5, RPL29P2, SOX2, DNAH9, CLXN, FANK1, STYK1, SELPLG, DRC12,
RSPH10B2, NSUN4, LRRC71, DYNLRB2, RNF43, SNX18, TERF1P5, RASSF6, RND3, EPB41L4B, TBC1D32, SERF2, BORCS8-MEF2B, ALG6, KIAA1217, TST, DPM3, RP11-569D9.5, NPM1P6, SCAF8, CAPSL, GNS, FOXL1, ACADSB, SLC16A6P1,
AC017080.1, SLPI, RAB26, ABI1, ZDHHC13, CFAP100, SERINC5, AC068044.1, ZNF30, MEGF9, ANKRD13C, MAP9, FAM135B, RAB36, CRYGS, CES1, SMIM5, HSFY1, USP50, C11orf16, MIP, CFAP43, LGALS3, HDDC3, FOXD1,
CH507-9B2.1, STYXL2, DIO1, SLC25A17, TRAPPC6B, C22orf31, RFX2, HHLA2, C1orf122, DUSP18, SCGB2A1, CST6, ABCD2, FRMPD4, RP11-566K19.12, DAPP1, CYB561, FSAF1, C19orf33, CCDC190, C19orf18, TMC4, KIAA1755, AQP11, XPA
